Organism: Candida albicans SC5314
Source: Gene Ontology annotations
Aspect: molecular function
Evidence codes: IBA biological aspect of ancestor; IEA electronic annotation

Genes annotated directly (2):
- CAALFM_C107590CA (uncharacterized protein): enables, IEA; IBA
- CAALFM_CR05310WA (uncharacterized protein): enables, IEA

Genes annotated directly: enables, IBA (6):
- APL4 (Apl4p)
- APM1 (Apm1p)
- APM4 (Apm4p)
- CAALFM_C200490WA (uncharacterized protein)
- CAALFM_C600430CA (uncharacterized protein)
- SLA2 (Sla2p)

GO term: clathrin-cargo adaptor activity
Bringing together a cargo protein with clathrin, responsible for the formation of endocytic vesicles.
Identifier: GO:0035615
Synonyms: clathrin adaptor activity; clathrin-associated adaptor activity
Parent terms: is a cargo adaptor activity
